Disease: syndromic microphthalmia 2
Species: Mus musculus
Database: Alliance of Genome Resources disease annotations
Description: A syndromic microphthalmia characterized by ocular defects including microphthalmia, microcornea, and congentital cataract; facial dysmorphism including septate nasal cartilage with high nasal bridge; congenital heart defects, most commonly a septal defect; and dental anomalies, most commonly persistent primary teeth and radiculomegaly that has material basis in mutation in the BCL6 corepressor gene on chromosome Xp11.
Identifier: DOID:0111809
Synonyms: ANOP2; cataract-microphthalmia-radiculomegaly-cardiac septal defect syndrome; cataracts, microphthalmia, radiculomegaly and septal heart defects; MAA2; Marashi Gorlin syndrome; MCOPS2
Parent terms: is a X-linked dominant disease; is a syndromic microphthalmia; is a heart septal defect; is a cataract
Evidence codes: IEA electronic annotation; TAS traceable author statement

Associated genes (1):
- Bcor (BCL6 interacting corepressor): implicated, TAS (Bcor<tm1.1Vjba>) PMID:32692983 | implicated via orthology, IEA based on BCOR (Hsa)
